MAYTANSINOL
Homo sapiens, DGIdb

Targets (16):
- TUBA1A (tubulin alpha 1a): DTC
- TUBA1B (tubulin alpha 1b): DTC
- TUBA1C (tubulin alpha 1c): DTC
- TUBA3C (tubulin alpha 3c): DTC
- TUBA3D (tubulin alpha 3d): DTC
- TUBA3E (tubulin alpha 3e): DTC
- TUBA4A (tubulin alpha 4a): DTC
- TUBB (tubulin beta class I): DTC
- TUBB1 (tubulin beta 1 class VI): DTC
- TUBB2A (tubulin beta 2A class IIa): DTC
- TUBB2B (tubulin beta 2B class IIb): DTC
- TUBB3 (tubulin beta 3 class III): DTC
- TUBB4A (tubulin beta 4A class IVa): DTC
- TUBB4B (tubulin beta 4B class IVb): DTC
- TUBB6 (tubulin beta 6 class V): DTC
- TUBB8 (tubulin beta 8 class VIII): DTC
